GO term: CDP-diacylglycerol-inositol 3-phosphatidyltransferase activity
Species: Homo sapiens
Database: Gene Ontology annotations
Description: Catalysis of the reaction: myo-inositol + CDP-diacylglycerol = 1-phosphatidyl-1D-myo-inositol + CMP + H+.
Identifier: GO:0003881
Synonyms: phosphatidylinositol synthase activity
Parent terms: is a CDP-alcohol phosphatidyltransferase activity
Aspect: molecular function
Evidence codes: IBA biological aspect of ancestor; IDA direct assay; IEA electronic annotation

Genes annotated directly (1):
- CDIPT (CDP-diacylglycerol--inositol 3-phosphatidyltransferase): enables, IDA PMID:8110188; IDA PMID:9407135; IEA; IBA
